PMC4060771-170289.f1.pdf-667-NFE2L3 NFE2L3
Homo sapiens, Enrichr library Rummagene transcription factors

Study: PMC4060771
Set type: gene sets mined from supplementary tables of open-access papers
Resource: https://rummagene.com/

Genes (56):
- ABCG2 (ATP binding cassette subfamily G member 2 (JR blood group))
- ACTB (actin beta)
- BCR (BCR activator of RhoGEF and GTPase)
- BGN (biglycan)
- CABP7 (calcium binding protein 7)
- CCDC66 (coiled-coil domain containing 66)
- CD86 (CD86 molecule)
- CDHR5 (cadherin related family member 5)
- CEACAM21 (CEA cell adhesion molecule 21)
- CEMIP (cell migration inducing hyaluronidase 1)
- CGB1 (chorionic gonadotropin subunit beta 1)
- CGB2 (chorionic gonadotropin subunit beta 2)
- CGB3 (chorionic gonadotropin subunit beta 3)
- CGB5 (chorionic gonadotropin subunit beta 5)
- CGB7 (chorionic gonadotropin subunit beta 7)
- CGB8 (chorionic gonadotropin subunit beta 8)
- CHP2 (calcineurin like EF-hand protein 2)
- COL11A1 (collagen type XI alpha 1 chain)
- COL1A2 (collagen type I alpha 2 chain)
- CRISPLD2 (cysteine rich secretory protein LCCL domain containing 2)
- CWH43 (cell wall biogenesis 43 C-terminal homolog)
- DHRS11 (dehydrogenase/reductase 11)
- ERICH3 (glutamate rich 3)
- FOXQ1 (forkhead box Q1)
- GSN (gelsolin)
- INSL5 (insulin like 5)
- IRX5 (iroquois homeobox 5)
- LGALS2 (galectin 2)
- LGALS4 (galectin 4)
- LHB (luteinizing hormone subunit beta)
- LRRC2 (leucine rich repeat containing 2)
- MAPK10 (mitogen-activated protein kinase 10)
- MMP7 (matrix metallopeptidase 7)
- MT1X (metallothionein 1X)
- MT2A (metallothionein 2A)
- NXPE4 (neurexophilin and PC-esterase domain family member 4)
- PHLDA1 (pleckstrin homology like domain family A member 1)
- PPP6R1 (protein phosphatase 6 regulatory subunit 1)
- RAP1GAP (RAP1 GTPase activating protein)
- RBM22 (RNA binding motif protein 22)
- SLC26A3 (solute carrier family 26 member 3)
- SLC45A4 (solute carrier family 45 member 4)
- SLC7A5 (solute carrier family 7 member 5)
- SPINK5 (serine peptidase inhibitor Kazal type 5)
- TEF (TEF transcription factor, PAR bZIP family member)
- TRIB3 (tribbles pseudokinase 3)
- UGT2B10 (UDP glucuronosyltransferase family 2 member B10)
- UGT2B11 (UDP glucuronosyltransferase family 2 member B11)
- UGT2B15 (UDP glucuronosyltransferase family 2 member B15)
- UGT2B17 (UDP glucuronosyltransferase family 2 member B17)
- UGT2B28 (UDP glucuronosyltransferase family 2 member B28)
- UGT2B4 (UDP glucuronosyltransferase family 2 member B4)
- UGT2B7 (UDP glucuronosyltransferase family 2 member B7)
- VPS18 (VPS18 core subunit of CORVET and HOPS complexes)
- VSIG2 (V-set and immunoglobulin domain containing 2)
- WDR33 (WD repeat domain 33)
